hepatocyte proliferation
Homo sapiens, Gene Ontology annotations

The multiplication or reproduction of hepatocytes, resulting in the expansion of a cell population. Hepatocytes form the main structural component of the liver. They are specialized epithelial cells that are organized into interconnected plates called lobules.

Identifier: GO:0072574
Parent terms: is a epithelial cell proliferation
Aspect: biological process
Evidence codes: IDA direct assay; IEA electronic annotation; ISS sequence or structural similarity

Genes annotated directly (5):
- TGFA (transforming growth factor alpha): involved in, IEA
- FGL1 (fibrinogen like 1): involved in, IDA PMID:19880967
- IL6 (interleukin 6): involved in, ISS
- CEBPB (CCAAT enhancer binding protein beta): involved in, ISS; IEA
- RPS6KA1 (ribosomal protein S6 kinase A1): involved in, ISS
